collagen type XVII trimer
Mus musculus, Gene Ontology annotations

A collagen homotrimer of alpha1(XVII) chains; type XVII collagen triple helices span the plasma membrane and associate with hemidesmosomes and the basal lamina where they bind laminin.

Identifier: GO:0030937
Parent terms: is a transmembrane collagen trimer; is a protein complex involved in cell-matrix adhesion
Aspect: cellular component
Evidence codes: IEA electronic annotation; TAS traceable author statement

Genes annotated directly (1):
- Col17a1 (collagen, type XVII, alpha 1): part of, TAS PMID:21421911; IEA
